BL2738 (ZNF335)
Homo sapiens, Harmonizome dataset NURSA Protein Complexes

Set type: protein complex
Association: protein-protein complex associations by identification of protein in complex recovered using IP-MS
Measurement: protein complex by immuno-precipitation followed by mass spectrometry

Genes (173):
B3GLCT, CPSF3, RBBP7, TUBB7P, HELLS, POLR2E, NUMA1, PRPF19, RUVBL2, RFC1, SEPTIN9, SCAF8, POLR1E, HSPA5, ZNF598, ACAP1, RFC2, DOCK9, HNRNPK, MKI67, TOPBP1, MSH2, SUPT16H, SMARCA4, SPATS2,
RFC3, MAD1L1, PHF8, CLASP1, PCBP1, EXOC8, RPL7, DDX21, ACTL6A, SMC3, SNRNP200, VIM, EEF1A2, PCBP2, TAX1BP1, RPLP2, DDX17, PLEC, TUBB6, KIF2C, BLM, GALNT2, EIF4A2, SRP68, RIF1,
TPR, XRCC1, TUBB, CTNND1, EIF4ENIF1, DDX27, MATR3, GATAD2A, CHD8, PKN1, RANGAP1, KDM1A, HSPA6, LYZ, SPECC1L, GTF2IRD2B, THOC1, POLD2, HSPE1, ALG1, TCERG1, AHNAK2, UBTF, TCP1, ZC3H18,
RFC4, RPS8, HSPA2, RPLP0, NPM1, TOP1, EIF4B, SERPINC1, GCN1, RPL14, KLHL7, HSP90AA1, DDX5, CCT2, POLR1A, COQ6, RUVBL1, DEK, HSPA1L, PXMP2, NAT10, GTF2I, RACGAP1, TRIP11, RFC5,
EML5, HSPB1, RPRD2, EIF4A3, PCBP3, SHC1, HSP90AB1, MDC1, PGBD3, WRNIP1, TUBB4B, PUM1, PKD1L3, DDX3Y, RPS3A, TUBA1C, ZNF335, RBM25, EFTUD2, HDAC1, NOLC1, EEF1A1, CARD14, PTBP1, BASP1,
CDC5L, TCOF1, DIAPH2, POLR1B, LILRB2, TOP1MT, NUCLEOLIN, TUBA3E, DNM2, GTF3C4, RPL13, ESCO2, HSPA8, TRIP13, GATAD2B, SAMD1, NEO1, HCFC1, TOP2A, C4B, PARP1, DDX46, DSP, RBM39, TUBB2A,
INTS6, API5, RAD50, SMARCA5, MSH6, HNRNPH1, TANC1, HNRNPU, ELOA, MEF2A, SFPQ, HSPA1B, DNAJC5B, SYNE1, CKAP5, LMNA, DDX19A, ARHGEF2, TRIM39, UBXN7, RAVER1, DDX39A, GRIA1
